Organism: Homo sapiens
Source: TFLink, small- and large-scale evidence (part 2 of 2)

Targets, continued:
MANSC1 SYT7 C1orf74 ZNF16 RAD18 IQCC ANO4 ZFPM2 MIGA1 POLR3C GHDC HCFC2 RNF223 TPK1 MARK2 HEXIM1 BAP1 SULT4A1 RNF14 FBXL19 FUBP1 OXCT1 FOXJ3 CLUL1 PSMD9
KXD1 RNF32 FAM110B PRORP ZFTA ZNF554 G3BP2 FAM47E CASP9 TADA1 ANKS3 GSTO1 PITHD1 POMT1 CC2D2B RASSF6 TFPT PARP9 MLLT1 DHRS7B ELOVL7 ELP1 NUP85 UQCRB ITGA1
GTF2E1 AIFM1 POFUT2 SLC38A11 THOC3 ZNF26 DNAJC10 AARSD1 B4GALT7 NFATC2 RABGGTB CDC73 EED ITGA9 NR6A1 CHTOP TARBP2 AKAP10 KCTD5 CILK1 KRT4 ZNF397 ZNF33A RBM14 ENO4
TUSC2 ZC3H4 TMED3 PRP4K LRRC61 ZNF544 RNF126 CBLL1 VPS36 EHF CPLANE2 HRCT1 VGLL4 NOL10 SHLD3 MBTPS2 ZNF623 H2AC7 ID4 CLDN12 HOXA7 TTI1 ATRN AZIN1 CSPP1
FAM162A KRTAP3-1 HBEGF DERL2 CATSPERG UBE3A CDK17 EIF2S3 PAAT TTC27 TMEM134 CIAO1 KCND2 ATG7 TIAM1 ATP8A2 NAA15 ZNF579 PSMA2 NEU1 LRRC8D PRRC2C HMGB2 CCDC146 PATL1
ACBD5 MAP3K14 DERA TRAF6 BMS1 NIPSNAP2 HDHD5 ZC3H7A SLC1A1 PTBP2 ATL2 FRG1 CCNB1 ZNF470 AGR2 NDST4 MST1 TPT1 FAM13C ARID1B SLC35A5 DBNL CENPC MPV17 SECISBP2L
EIF4G2 HPGD ZFYVE28 ZNF404 XPNPEP3 HIPK1 VPS8 TRMT61A NOA1 IQCH MYO9A AKAP6 UBR2 GRHL1 RRP7A LNPEP PAAF1 RBCK1 SMIM14 FAM43A LPCAT3 LMNB2 KDM2B RAB1A EFCAB7
TMEM80 ESCO2 SMG7 RXYLT1 FLCN SUB1 GRM7 ZNF571 EIF4B RAVER2 PPP1R3D LEMD2 SETD3 GLI1 HERC3 POU2F1 TAF2 HSPA6 GABRA2 PKP2 ERI2 VSTM5 CYRIB SOWAHB SYVN1
ACTR3 LTO1 PACS1 STOML1 NUP205 SMARCC1 NUDT9 CRISP3 PTCH1 TM9SF2 DEDD2 RBX1 FEV TMEM35B CNPY4 ATP6V1G1 CNOT2 GLI4 ZSCAN16 CCAR1 SENP5 ANGPTL3 ST8SIA2 FAM149A PPP2R3C
RARS1 ARHGAP1 KMT2E RAB26 TGFBR2 TELO2 ACTR3C SLC9B1 RFC3 ECH1 SCGB1D2 EIF3B TXNDC9 GEMIN7 CALCOCO1 EIF2B3 ARPIN NTRK2 SCAND1 DHRS13 RNF103 OR2J3 CEMIP2 TUFM TIGD2
ASNSD1 ZNF143 HADH OMA1 FLNA RPS10 ZNF274 HNRNPH3 PSPC1 CCDC107 MIA2 KATNA1 RMDN2 HDAC2 TRAPPC3 GGA1 RAD50 COA8 WDHD1 ATG101 HTRA4 ZNF692 MRPL2 NUDCD2 E4F1
ST3GAL1 MGRN1 OCC1 DUS1L SPRED2 USP5 TMPRSS3 CLIC4 SARM1 RBM20 NAA35 CPSF1 ZC3H10 CHN1 SIM2 ANKS1B NUP58 POLR1F HIVEP2 TRIP6 ORC1 ESR1 ITGAE RAD1 ZNF528
LRRC37A3 TMEM209 NOBOX RPL18 TNFRSF11B DTWD2 FAM81B GPATCH3 AP2A2 PARS2 SERTAD4 VPS53 JUN RWDD1 ATR ZNF551 CRKL ALG9 DNAJC25 VPS28 SNAP23 ELK3 ITM2B BABAM1 CCDC77
WDR83OS AJAP1 PCBD2 PDZD11 NUP93 IFT74 EPB41L2 USP18 UBA52 LARP4 ZNF585B SPHK2 NIPBL BHLHE41 YEATS4 INO80E SNCA NBR1 TBR1 PDRG1 OAZ3 FGF9 TNRC18 MIER1 DMGDH
TMEM214 IRF2BP1 PTPRB UBE2J1 OSCAR SYMPK SLC25A32 RAB11FIP4 TNPO1 TMSB4Y DPY19L4 CFL1 NAV2 PTPRG DDX25 ELAC1 ZBTB24 ZFAND6 TOB2 SZT2 KATNIP EARS2 TRAPPC8 MAB21L3 UGDH
BICD1 MRPL1 TEFM CLGN CHMP6 FITM2 WDR87 LENG8 C6orf89 ZNF76 ATRAID MEPCE ATP13A4 PHF7 DDX41 TMEM238L MAN1B1 ZNF165 CARS1 SPOP ACP1 RBM19 HMGA1 PSMC3 MTHFD1L
NEMF UBE2D4 RPAP1 CCDC97 NDFIP1 TUBA1B PPARD RIC8A NDUFB3 RAB6A RNF115 LYL1 GPAT3 MGAT5 SP3 DAXX APOF TCP11L2 DENND2B YAP1 NDUFV1 DYNC1LI1 VPS72 BNC2 FANCD2
CHD2 TAF3 GRAMD1A TIMM13 L3MBTL2 RPS15 NOL8 PRKCH TAF1D KIAA1328 TSKU IFT88 MDH1 MRPS35 ZNF71 RBM25 PKP1 ERRFI1 ARHGEF26 GNB4 RFESD PDHX MRPL12 SEPTIN11 LETM2
MEMO1 APBB1 IRGQ CENPO FERRY3 PDGFRB GTF2F2 MRPS10 NFKB2 EEF1B2 CFAP99 WIZ TMEM105 MLH1 H4C1 MYNN GMPPB ABI2 KAT7 FSD1L SMC2 SORBS2 PLEKHB2 YKT6 C5orf63
ACAP3 WWOX CNTN4 MAP1LC3B EHHADH STK32C STEAP1 MFSD2A LIAS ARHGEF37 HM13 ATRIP HOXB13 TUT4 VIPR1 TIA1 PAK6 SRRD ZC3H12C ZNF747 ZNF425 SLIT1 LSM2 GNAL TKFC
TUBD1 TMEM167B CORO6 KIF3A EXD1 ZNF449 NELFE METTL2B PSME3 UCK1 BET1L SLC37A1 SUPT3H SVOP SLC23A2 ZNF846 TGFB2 SLC39A8 LCA5L ZC3HAV1 WDR5B FBXL20 CCDC88C C2CD2 ZNF813
NBPF19 NDE1 KCNC3 ZNF770 USP40 PEX2 SPATS2 HLX TFG TSR1 UQCC4 MYC AP3S2 CHD1L IGSF9B RPAIN NUDT6 CACTIN NSA2 DNAJB9 SSNA1 NHLRC2 PDHA1 CDK13 MAP2K6
TSPAN8 SEPSECS PRMT1 WASHC3 ARGLU1 NXNL2 TYW3 TACC3 KAT14 ZNF25 KMT5A CBX3 FBXL7 LRRC9 TARS2 KCTD15 CPNE4 RBM12 SHPRH ACSS1 BARX2 ATG13 MIPOL1 SMUG1 AGTR1
TRIM26 CCNK GCHFR MYO1D DDX19B MPPE1 SAFB2 THUMPD1 ATP5MG MIER3 CDA PRAF2 EML2 UFSP2 SLC12A9 RFC1 AMD1 NDUFB10 COX7A2 DGAT2 SLC25A15 PEF1 SCAP PELP1 UTP14A
RAD9B PTPN14 CWF19L1 WDFY4 HNRNPA2B1 ZNF304 PIP4P2 CHMP2B GPHN ARL8B ERMAP TMEM204 RMI1 RPP14 STIL SPCS2 SLC36A1 PCBP4 TRAPPC4 H6PD PRMT2 MPI PIERCE1 TGS1 STAT3
GOLGA3 PMAIP1 IMPDH1 TTC39A ZEB2 BSND MYO5A USE1 HELZ DCP1B CARD8 REXO1 SMAD3 FKTN LMCD1 RUFY1 AMN1 HUS1 LMF1 TMEM54 PHF23 TIGD7 TRPT1 ETNK1 ZNHIT3
STKLD1 CAPRIN2 PWP1 PITX1 BBS1 SLC9A1 ALG2 KIAA1549 VAMP4 PLA2G15 NDFIP2 USP16 MYO9B GRHL2 TSPEAR KLRG1 ERCC6L2 LETM1 NOXA1 CASP7 IMPACT EEF1G RAB23 GFM1 TRIM23
VCPIP1 STYXL1 ST7 RNF24 VWA1 ZBED11 PCNX1 LMAN2 UBL7 PHKB PMPCB ARMC2 CCDC25 UNC79 FOXG1 STK40 ILF3 FKSG59 AFG1L FMN1 PEX11B RCOR3 GSK3B GYS1 CDK8
KIF2C WDR46 ADAMTS5 UBAP2 NME1 ACACA SCMH1 TACSTD2 POLK SLC33A2 CCNL2 ZNF500 MIMS2 SCYL3 BRD2 COA4 EXD3 CRTAP USP17L24 SMOC2 RIF1 BET1 CXCL13 FRAS1 TRMT13
PAK1 GLIS3 NOP16 UEVLD CDC25B RBM4B ADAMTSL1 SLC35F5 DEFB132 SLC66A2 CBR1 STPG2 ZNF786 CUL4A ZFAT MRPL17 ALDH3A2 GPER1 AMBRA1 PGBD4 ACADL FARP2 GLI3 MTF2 CCDC112
CPPED1 COX6C CD274 MNX1 PMM2 TEAD4 ACTN1 EFCAB14 TMED9 C21orf58 TAS1R1 VCP ZNF674 RIBC1 RCCD1 RBBP4 HARBI1 TMED2 DGAT1 RBAK RELA SMARCAL1 MAGI1 ASB5 SUPV3L1
MEIS1 VCPKMT FAN1 DGKA HIBADH COQ4 COA5 PIPOX CDKL3 CNOT10 FHIP2A RICTOR NDUFB4 NASP ZNF510 UGT2B11 PLS1 ALG8 CA1 FTSJ1 LARP1 SOX7 NEURL4 ZNF700 EXOSC6
C3orf38 NBPF11 CCDC171 LAMTOR5 UBE2E2 SLC7A6OS CORO2A TPD52L2 CCDC88A AADAT TRAPPC2B MOB4 IPO4 TIMMDC1 SSRP1 ZNF613 GSG1L COL18A1 HROB MGST3 TXNRD2 NBEAL2 GPR158 SLC33A1 NT5M
PIWIL4 GALNT2 ZNF2 GNPAT DNAJC25-GNG10 ZNF286A CDS1 WAPL DPH2 DCUN1D2 RFXANK DYNLT3 CLN8 KCNN2 EZH2 DBI SYNJ2 SEH1L UGT2B10 NELFCD DNAJC5B HPN HDAC6 HPS4 PINK1
XPO7 HIP1 DOCK7 SMG8 GALT INTS13 TTC19 DNAJC8 GFM2 GINS3 GASK1B RNF207 PIP5K1B HIKESHI TBPL1 ESF1 OTUD3 ZCRB1 NEK4 FSHB WDR83 CRADD RUNX1 OBI1 B4GALT1
ATP6V0D1 DIP2A PDS5A BMPR1B RPL6 MPIG6B ERC1 POLR1C ZNF433 XRRA1 ZMYM1 DHCR24 LIG4 PRIM2 EPC1 GSK3A RPS7 DAD1 DDI2 C21orf91 EFR3A SERBP1 TDRD1 KDM8 TMEM116
ZBTB4 WDR12 ZNF184 PPM1H BNC1 RPL15 IFT80 ATM CENPL BTBD1 ARHGEF12 OSBPL3 CALD1 LIN9 GNA14 WDR11 NFKBID HEATR5A MICALL1 PREP RNF38 ZNG1E NIFK SUPT6H FAAH
PSMA1 MDP1 CFAP276 NUP42 EMX1 C9orf43 SUSD5 METTL18 CASKIN2 GSTP1 KLC2 AKIRIN1 PRKAB2 JRK EXT1 TMED4 SCRIB STAP1 PTPRR PIDD1 MYO1C TASP1 ARFGAP2 PRR7 IRF5
NLE1 UBE4A ALPK1 CCDC124 RECQL5 TRGV9 PDE1B MB FUT8 SOCS2 AAAS MAPK1IP1L ARRDC2 BRINP2 CCDC184 UBE2R2 B4GALT5 ZNF514 PHLPP2 ZNF345 NCLN LAMA4 KIF5B SMAD7 TGDS
TAF5L TTC12 ZNF766 MAP3K12 ACCS HOXD8 KDSR FAHD1 C15orf61 RAB2B RPS3A UTP3 TRAPPC14 EDN2 ALKBH3 CCDC28B DNAJC5 AFG2A MRPL36 NDUFV2 PANK1 LRP3 UBLCP1 NAA38 DIPK1A
MED18 FZD8 PIGT OSER1 QDPR ARL14EP DNAAF8 RBPJ RER1 TRERF1 POM121L2 MIOS NIPAL2 INVS RIN2 AKAP8 OGFOD2 ZDHHC18 SMIM12 DENND6A FBXO25 SPATA20 ATP5IF1 NOCT SCAF8
ITGB2 FAM168A PPIP5K2 TTC3 DSTN OFD1 ESCO1 SERTAD2 SDHB PGRMC2 KRT19 PXMP2 NECAP1 SPDL1 RPS12 ZBED4 EYS TMEM106B DISP3 CNTLN AGPAT3 RAD9A COX4I1 BORCS7 PCGF6
PET100 SLC39A14 RPL18A SIRT4 MIDEAS ROR1 CCDC126 WNT5A PAM CUX1 METTL21A HNRNPDL SENP7 TMEM51 SELENOI DDX59 TAX1BP3 NOL11 KLRC2 TTK ALG1 LSM7 SHC1 CLBA1 MRPL44
FBXL5 CSRNP1 GON4L AIP COP1 SLC60A1 EPB41 ST3GAL3 CRTC1 MAST4 PRPF19 LBHD1 ZNF23 HSF2BP NPRL3 AHCTF1 DDX52 ZNF804B FBXW11 ZNF461 HGS CDC34 RPS6KL1 MRPL16 GOLGA7
DEMA1 RRM2B ZNF285 RPLP0 MYO1B MED9 STAM SCAF1 NKAIN4 FBXO45 FNBP1L TYW2 MT-ND6 PRKRIP1 CEP68 PTCD3 ZNF582 CDH26 PMEPA1 ILK ZFP82 NAA16 TAF5 ZRANB2 RPS5
MRFAP1L1 PAK2 SCGN SURF4 KIAA2013 DCUN1D3 CTHRC1 ZNF875 ZNF800 RNF19B FCHO2 LRRK1 ARMC8 HERC4 MRPL58 ITGB1BP1 STRADB DDX1 ZFYVE16 UNC93B1 C17orf100 PIGL SHLD1 CAV1 N4BP3
ARMC1 VPS29 DCLK2 BBX MTSS2 TMEM222 INO80B HNRNPLL ZBTB43 USP54 CDC6 TEX9 ABHD12 FIBP ACAA1 FAM161B LAS1L CBX4 MRNIP RDM1 GGH RCBTB2 PAIP1 REEP5 ICE1
TRAJ38 ENOPH1 TMEM260 CSNK2B HYCC2 TARS3 CDKN2B DHX9 MBD5 WDR70 HMGB1 PAX6 SRM OXSM CTNND2 PAPOLA INTS12 COXFA4 ZNF221 PKN2 IPO11 RNF220 ZBED8 USP15 DHX32
MT1E FASTK INTS4 ARK2N SAR1B NOTCH2NLA SCP2 ANKRD36C SRP19 WWC1 RNF31 TMEM97 RIOX2 CDR2 EPRS1 RELN FAS EFL1 GRSF1 DENND4C SDHAF3 IFT43 AMOTL1 ADAMTS1 ESRP2
DOT1L BRD8 ZNF148 ABCF3 RP1 TMCC1 NAALADL2 CLOCK CDK3 ANTXR1 ASDURF CCNT2 PEX26 WTIP MRPL20 ANAPC10 TEX36 COG6 SERPINB6 PRKAR2A RPL14 STOX1 MTARC1 ZNF501 SIK2
SENP6 SRRM4 MTIF3 EFCAB13 NDUFA10 ANK3 TTC33 DPH6 PCMTD2 SMIM8 SKIC8 ENO1 ANKRD13A RPS10-NUDT3 TMEM208 SPINT3 FAM53C UGT2B7 INPP5K SRRM2 GUCD1 RPS6KB2 ZBTB21 GREB1 PAFAH2
PRR16 DDX47 C9 SLC9B2 COMMD1 FAM216A KIF21A UFD1 CDNF POLR3F ZC3H15 SLC9D1 RNF130 POLR2E EXOSC7 BCLAF1 SNX18 GSPT1 PPP1R10 RGS14 ECD IFRD2 COA3 EEF1A2 BRI3BP
DNAAF5 PSIP1 NDUFS4 NTM TRAK2 FBXO15 DOCK4 MTF1 TJP2 MSL2 OTUD6B ZBTB37 PUM2 ERGIC2 HMGA2 UBE2D2 NAV3 BLTP3B ZNF407 STIMATE ZNF835 GABARAP HSD3B1 LDHA CHD3
IDH3B TMEM11 YDJC MOB1B RBBP5 TSPAN12 TRPC4AP NOP10 ANP32B KHDRBS1 PROM2 GEMIN4 ZFYVE26 FZR1 CDK5RAP2 MRPL18 GPR37 BMX ITSN1 CHMP7 TXLNA MAMLD1 FBXO2 PARL ARRDC3
FOCAD ALDH1A2 CNBP WDR77 BCAS2 NFIA GTF3A HERC5 BZW1 SLC22A23 NACC2 BPTF SDE2 SLC4A7 FKBP2 PPP1CA PIK3IP1 SPACA9 PTPN11 COPE MAP3K11 ASB7 PNN POLR2K HAGH
CFAP97 PLA2G12A ECHDC1 EGLN3 SLC25A12 BLOC1S1 RPL17-C18orf32 NSL1 SNAPIN ATP5MF-PTCD1 HMMR POFUT4 GPAM FNDC3B ZBTB48 ABHD14B RPS4Y1 MYSM1 ZNF12 ITPRID1 SMG6 ENOX1 ADAMTS17 IGF2BP3 TLCD4
EDRF1 CDK11A C1orf159 ZSCAN22 SETMAR DHX34 COX7C DPH1 STAU2 CYP2W1 NDUFS5 TRABD MUC1 CALM3 SYNM PLOD2 EXOSC3 FBXL9P FGFR2 CASK TFAP2C NUDT3 TUBB4B SMAD1 HDGF
ZNF609 GTF2H4 ZNF628 COX8A KLHL8 CDC45 PSMD11 CATSPERE SLAIN2 GZF1 SLC2A1 AKR1A1 ANAPC2 BASP1 CRAT RSRC2 DPY30 TRIB1 FRS2 KCNK1 TBX1 PCSK9 SIAE ROCK2 ABHD14A
BUB1B WDR36 MALL SCG3 LRP11 TMEM168 TRPM7 ATG16L1 RBFA MRRF MINDY1 ATPAF2 NAGK FYN DDX42 FAT1 ZNF277 TRPM3 MYRIP MAML3 CAMK2B TRAPPC6B GALNT4 ITGB8 CUEDC1
SLC35D2 NCOA7 H2BC11 ABITRAM C1orf174 RPS27A BOLA3 ZNF114 TIMM44 DIDO1 RALA TMEM87B MIMS1 TMEM147 BATF ERCC5 HDAC1 ACO2 PIGG HMGCL TSEN54 SKIC3 PAFAH1B3 BCL7A UGCG
IDH1 ATF6 TLN1 AKAP13 PAN3 BOD1 CLNK DHX29 CHERP DHPS EIF3K OAS1 LDLRAD4 NR1D1 TXK TRA2B PRRC2B SP110 ERAL1 UBR1 ZNF442 ANXA2R TMBIM4 RDX PPP1R37
CEP112 ITCH UBAC2 EOLA1 FLT3 RPGRIP1 TRUB2 COMMD10 EIF5B TMED10 KIF5C ZFTRAF1 MED30 FOXO4 TDRD7 ARHGDIB CLSPN COA7 TMEM254 PRDM1 MTUS2 NDUFA12 EMG1 MSX1 SLC10A7
RTTN FBXO38 SART1 RPL34 SAMD12 ANKRD13D RBM17 SETD5 COPS4 PLCB2 IRF2BP2 ERICH5 KIF22 TMEM45B IRF2BPL GOT2 TMEM86A PCM1 KIF9 PTPN2 ASCC1 CTNND1 TLCD5 KIF16B NDUFAF2
HMGN1 NDUFB7 NFYC ZNF354A EIF2B1 LDB1 KBTBD4 CCDC15 ZYG11B ADSS2 SLX9 NEIL1 RPS18 API5 MYPOP LOX EZR GHITM GALNT12 RBM15B SLC35C1 DHX8 EEF2K KLC1 PEAK1
AHCY RPS3 FDXACB1 ZNF287 DUS4L ZNF782 KMT5B LPGAT1 ELOVL5 ASTL SMOX TRPV6 SCAND3 SGPL1 YIPF3 HEXA ZNF169 RAD23A ZNF627 POLI THAP8 IMMP1L KANSL1 COL9A1 PLCB1
WIPF2 ZSCAN23 CAMK2N1 PIGC PTPN9 RGS7 CDC25C RHOA AHCYL2 ZNF416 ACSS3 PRKCD SLC24A4 GATM IGHMBP2 SPINDOC IFT140 INPP5B HECTD1 SPG21 IKBKB MRPL24 DDHD2 GANAB CDCA5
HPS6 RANBP6 ZNF852 NR1H2 HLCS COMT SQSTM1 WASF2 MIA3 SARS1 DRD3 CGRRF1 NDUFA7 SAE1 TMEM9B ZNF235 NCAM2 SLC35B2 STAT1 DCTN5 VEZT TFIP11 ZNF146 WDR31 FA2H
TMEM39A POU4F1 COX16 ZC3H13 GYG1 IDE LRRC40 RPS16 MAZ IZUMO4 GAMT S100PBP BNIP1 PEX1 ZNF202 CCT5 CCDC6 SART3 ZNF586 SPTBN1 UCK2 RAMAC INHBA ULK2 ABHD18
PDCD6 NDOR1 PNKD ZNG1C SUZ12 UTP15 DYNC1I2 SLC43A2 MRPL21 ATP2B1 RBMX2 PARP12 ENO3 PDE7A CDK14 METTL8 ZGPAT GNL3 ZBTB45 TIGD1 CFAP96 OAS3 FBXO7 SLC66A3 GPC6
RABGEF1 RCOR2 KMT2A SLC25A19 AK2 RUFY3 MICOS10-NBL1 UBE4B SLC30A5 ZNF112 NCAM1 SI EFTUD2 FBXO33 ENTPD6 FEM1A BAG1 DNM1L NDUFAF5 SNAI2 RAP2A POGLUT2 MTPN DNAH2 ANKRD28
NFYB TMEM125 DENND4B ZNF568 TREX1 PJVK ZNF189 C11orf52 HEMK1 ARID4A UHRF2 ABRAXAS2 PLEKHG7 NOM1 CABLES1 VAMP7 BAHCC1 SMARCD1 ZNF362 PTPRK USP8 AZI2 CCNG2 LTAP1 SPOPL
MCM6 RAN NAXD COG7 CHD7 CEP350 KIAA1191 USO1 AP1M1 GNPTG GPKOW NOSIP PPME1 RRAGC TMEM102 MRPL39 FABP2 ASCC3 TMEM161B GATD1 RPUSD3 SLC12A1 ANKRD13C-DT H2BC4 PPFIBP2
TBC1D31 TTLL5 RHOD SCARB1 EIF2A ACER2 CDK5 NME7 AMOTL2 TBC1D9B OTUB2 WASHC4 AP1G1 PRKDC NUDCD3 LMBRD1 PEX14 TMEM18 FNBP1 SNRNP35 EDC4 ATP5MC2 TRIM13 GNPDA1 MRPL11
DBF4B TRIM27 TFF1 THOP1 SIRPA DGCR8 OLIG1 FOXA1 SCLT1 PPP1R14B KRABD4 CNPPD1 ADIPOQ CA8 GEMIN5 TOB1 GCDH WBP4 CHDH TAF8 NUCKS1 NEK9 ZNF440 PTK2B RTN1
PBK TAF7 ZKSCAN2 EPHA5 NUP50 CORO1C VWA2 NCBP2 LRP12 H2BC17 MAP3K13 PSMD12 DRAP1 TMEM39B BEND3 EYA3 LINS1 MKNK1 ZNF37A RPE65 DFFA POFUT1 RHBDL2 TNPO3 TOMM22
EID1 DCAF5 MED26 C2CD2L ISG20 NIPSNAP1 JADE2 GPAA1 MRPS26 MTRR CDCP2 ADAM17 TPRG1L CERT1 C17orf67 PLAAT3 CFAP20 SLC4A2 ZCCHC10 SNRPD3 FAM76B DDX50 RIPOR2 TRGV1 ARHGEF39
ANKRD24 ZNF775 GPR137 RTCB OGFOD3 PHC3 TRAPPC12 BIN3 ST8SIA3 ROS1 MTSS1 ZNF721 CARNMT1 SON SVBP SCAF11 CLK2 ZBTB18 SPG11 YY1AP1 SPRTN STIP1 PLAGL2 COL4A2 MED24
IER3IP1 MARK4 DRC7 GALC MDH2 TUSC1 ATG4B TAFA5 ZNF805 FDFT1 EID2 MDC1 NDUFAB1 FH PYGL MIS18A MAP3K7 NDUFAF1 MBOAT1 AGK SLC25A16 FBXO46 FGL2 RAB30 HEPACAM2
PIK3R3 ARL6IP6 RTN3 GAN NXPH3 GPC4 IRF2 PRKCZ ANKRD13B RAP1B ATP5PB ANO6 TMT1A HEXD CYC1 FAM135B TSLIG3B ACO1 MRPL34 FANCL TMEM50B ACP3 PRCC LRRC42 B9D1
ZNF576 EPDR1 SAP30BP CXCL8 FEZF1 TSPAN1 INTS11 PGBD1 ZBED6 IVD C4orf46 LHX2 PLEKHN1 NHP2 CLK3 RPL5 SRI ZNF398 POLR3A KIAA0232 ZNF880 SAMD14 EOGT BCAS1 CPSF4
EEF1AKMT4 ABCD4 SCN4B P4HA2 KITLG ALG10B GABPA TLE1 ADO TIMM8B PITPNA GCC2 MED14 FAM32A TMEM230 MDH1B BUD23 RB1CC1 ZFP91-CNTF TMEM43 MGME1 KLC4 MT-ND4L NRP1 KCNJ5-AS1
USP48 RPS19 BSDC1 VPS25 CRTAM HOXA9 ZBTB10 SOS1 PLEKHA5 NDUFA2 GTF2H2C ATP6V1A CNPY2 RNH1 SNAPC4 CETN3 IFI6 ZNF605 TIMM22 TMEM70 LRRC59 TRIM41 TEX26 OXR1 PEX11A
MGA SWI5 SNX29 RCC1 TBCCD1 AMPH KCNJ4 NNMT PLK4 BRD7 GOLPH3 PDAP1 ATP5MK SIPA1 IFT52 CCDC83 ATP5MJ SUPT7L CENPS-CORT H3-3A ETS2 HBS1L SEC61B ZFP30 CCDC106
OGN MRPL49 HUNK CYP2J2 HOXA10 COPG1 RPE SCAMP4 ARAP2 ZNHIT1 FERMT2 NKX6-1 PSMA6 MAEA ZBTB7B DHTKD1 DDX11 RANBP1 VPS13C CLEC16A ZNF593 MTERF1 DUS3L OXSR1 BOP1
VPS11 CDC20 EIF5 NAALAD2 HTR3B AASDHPPT ALDH4A1 EPN1 FLT4 RBM4 CCNQ PNRC2 GORAB ENDOD1 KDM3B RNF19A TESC ARHGAP11B ATAD1 KLLN SMG5 AKIP1 TMF1 SPPL2A TMEM52
GALNT3 TPST1 ALG10 TIMM9 LRRC58 GNAS TNIP1 RAD54L VPS33B PF4 FGD4 ZNF182 PLOD3 ACOT13 PARVA ARL4A SDHA SLC35E1 SEC61A1 FBXO9 IFT46 CDV3 RNASEH2C PPP2R3B ERH
PSMB1 ZCCHC14 FAM229B COG4 MNAT1 NDUFS3 HADHA TRIM52 AJUBA ZNF671 DSTYK C8orf33 SCN3B NRBP1 PLAA YJU2 ST6GAL2 KREMEN1 SAMD11 PPP2R1B FMC1 APOL2 G6PC3 COQ6 ANKS6
NAA40 KRT18 NKAPD1 JMY TLCD1 RPL30 CCN3 NBPF26 MUS81 SPAG9 COPS9 LRRTM3 RASGEF1C ZNF691 FOSL2 SNRPD1 FOXD2 STK3 SPIDR RNF121 MROH9 SEMA6A ELAPOR1 DST COBLL1
MKLN1 CLTC MT-ND4 SLC27A4 ABHD10 TSSC4 ATN1 SYNJ2BP-COX16 ABT1 KLHL2 FOXN2 TNFAIP8 NCOR1 EHMT1 PIK3AP1 LRIG2 ANKRD40 PDK2 PRPF6 DRAM1 STK32B MICOS13 SRCIN1 TIMM23B PERM1
DNAJB11 CREBL2 MCTP2 TSPAN10 BPGM RABL6 ZFPL1 ZNF592 N4BP1 NUF2 PNMT MRPL4 SNRNP27 CCDC82 ARFGEF3 DDX51 ZNF181 PRKN RNF145 SNAPC3 MSANTD3 ZNF697 CLYBL TRMT2A ATP11A
INTS10 SPTLC1 TOR1AIP1 RCN1 TRMU TNIK ATXN2L ATP8A1 TLCD4-RWDD3 E2F2 GEMIN6 ILF2 CAB39 TMEM229A LMO7 MRPL10 RCC2 RPL7 VPS13D SAC3D1 DCXR GPR107 ZNF420 POLE2 ATP8B1
CANT1 OSTM1 TMEM138 DENND1B C8orf34 HDLBP XPO5 PTGS2 ARHGEF1 TSPAN9 EPN3 MRPL22 APBB2 PSMA4 ZBTB35 HSD17B4 HSP90AB1 LRRC36 CDKL1 ZNF587B GLIS1 NCKIPSD RNF11 UQCC3 GLOD4
RHOT1 NIN C11orf68 APOD PPA2 CARS2 ANKRD10 SMARCE1 TMTC2 TRIB3 PABPC4L HP1BP3 PTTG1IP IGFLR1 LSR SLCO4A1 RNF113A MFN2 KIF26A REXO5 STUB1 SIRT3 MPZL3 DCTN4 RACGAP1
CYREN FGGY NNT CDCA7L TMEM170A RFX2 GLT8D2 ZSCAN21 YTHDF2 GNPDA2 VNN2 RBM42 LAMTOR2 NDUFB8 SLC6A11 YPEL5 ZNF284 BTBD19 CDK2 AAK1 DNAJC6 DCAF13 NKX2-8 POLE ZNF212
PIGP ATXN7L2 POLD1 TSEN2 PTHLH AFTPH SENP1 VPS26B CXXC5 WDR75 PRMT6 TXLNG MYO18A SCML1 SF3B2 UBTF TBP PSMD13 CCNDBP1 GNB1L ANKAR SOD2 MEX3A C9orf72 LTN1
ESYT1 SPAG1 ADRA2A TBC1D32 MKS1 SNRPE EML3 C11orf71 STMN3 WBP2 LGI1 UVSSA MAN1C1 NAPB PPIG HSDL2 SMC4 RASGEF1B MORN1 SNU13 MITD1 SRSF2 PPP1R9A PCID2 ASB3
ZNF17 RGL1 TARS1 FKBP8 KCTD6 CLN5 DPY19L2 CUL2 RUVBL1 UBL3 ZFAND1 C1orf210 THBS1 SEC23IP KLRK1 TMEM50A CALR3 MLLT3 CCL28 PNPT1 SMC3 CNIH4 MTRF1L DGKE ZMYM6
STYK1 SNX11 CFAP418 PKMYT1 MECR COG5 UPK3BL1 KLB GATD3B CFLAR SH3GL2 PEDS1 DHX33 LMNTD1 TDP1 SMIM29 TLE5 ELK4 TAF9 DEDD GPCPD1 DDX39B SERTAD3 ZDHHC24 EMC7
TMX3 ASB13 DIP2C RABGGTA ATG4C LSM4 TMEM121B SBNO1 RNPEP CCT8 GNE CDKN1A PCGF1 TTC6 ARHGAP5 AIMP1 ZNF223 INO80C AKAP11 SEC22C LSG1 GTPBP2 ALG3 CCSER1 PLEKHJ1
HDAC5 CDC42EP2 GRB2 INTS15 MCM4 HSD17B6 PSD4 GSTCD CLCN6 SYNE1 LRRC57 ZNF518A ACOT9 B3GNT5 C12orf43 ZNF45 IL7 ZNF232 CXCL2 LIAT1 CLASP1 BHLHE40 RABL3 FBXO22 SLC25A37
NCOA4 ZCWPW2 EDF1 TAP2 PIGK PPIL3 GRIN2B NUFIP1 EEIG1 MEF2A H2AC6 SENP3 AUNIP DDX55 MMACHC TRPM8 JMJD1C FAM219B ARPP19 GPX5 NEK8 LNP1 NIPAL3 MGAT4C LACTB
NRDE2 HELB TAPT1 CTU1 EBPL PRRT1B TMEM127 TDP2 SMKR1 GAS2L3 UXS1 YBEY LRRIQ1 ZNF292 TBCK ZNF451 OSGEP MTCL2 CCDC163 PTGES3L PLD1 ELF5 UBE2O ZNF780A ZFP91
TJAP1 SAV1 MCTS1 EEF1A1 RSAD1 ZNF620 TMEM68 PLEKHA8 PTCD1 ANKRD54 SS18L1 ELMOD3 UBE2G2 NDUFS1 TMEM216 ZBTB42 GUCY1A2 LRP6 CENPK FERMT1 GRK6 THRAP3 SCGB2A1 NR1D2 JKAMP
NUDT4B RHBDD1 GNAQ RXFP4 ERCC6 SF3B5 RAB27A POLR3B TBL1X RHOBTB3 OTUD7B SREK1IP1 FANCB DHX30 TRAPPC2 FIP1L1 SNX19 NBEA HAUS8 PLK3 FRMD8 SNRPC FBXO42 EXOC8 CHCHD4
IQANK1 DUSP4 TTR TBL3 EDEM2 R3HDM2 HERC6 KIFC2 RBM8A NAGPA NPTX1 ZMYM5 DPP3 FKBPL ELN A1CF DNAAF19 PLEKHG5 ELOF1 PRDM10 NDUFA5 NWD1 CZIB LUC7L3 ZNF606
ZHX1-C8orf76 CDKN1B BRD9 TIPARP PPP1R3B LFNG GMNC ALDH7A1 ANTKMT ANGEL2 MRO DNAH14 TSPAN4 IGF1R KLHL20 TSN DCTN2 IRAK1BP1 MRPL30 STEAP2 ZNF543 AUH WDR93 CARF MEAF6
XAB2 ZNF546 CMC1 ZNF180 FBXO32 CEPT1 CTDSP1 TGFA LAD1 CRLF3 THEM6 LGALS8 ERG28 ROM1 TMEM263 ANP32A NCSTN C4orf33 SAXO1 NXT1 KCTD3 MIIP GLB1L2 RBM48 DMRTA1
DNAJC4 HIRIP3 BAIAP2 CSNK1A1 ELK1 ZNF350 IFTAP NCAPH YTHDF1 CRISPLD1 CD46 GALK2 NDUFS7 TSLIG1 TRIP4 GALNT11 GABBR2 SNRPA1 AARS2 RPL26 PRKAB1 SEC24C HLA-DMA SYNGR4 ARRB2
ORMDL3 FOLH1 ERLEC1 GFOD2 SNX25 RAB31 COX7B ZNF410 ESRRA NFKBIA POGK DALRD3 LTA4H FIRRM ZCWPW1 TMEM183A TIMM23 KDM1A MAD1L1 GOLGB1 SRSF1 NOTUM SP6 SEPTIN9 SMIM28
SRSF10 PFN2 MGAT1 MRPS17 TGIF1 PDE11A ATP5PF SDHD ZNRF3 SLC22A10 DCLRE1B LTBP3 ANKRD26 CDK1 IPO5 ANKIB1 CSNK1A1L RAB3C TBCD TEX30 SLC16A7 FRRS1 DYNLT2B TRIM59 FSIP1
NPAT KSR1 DRAM2 AKAP9 CATSPERT ZNF229 TAPBP RAB3GAP2 WDPCP SRSF8 NR2C2 INPP5E ZFP14 SPOCD1 WNK1 ATF7 E2F6 KIFAP3 IK ATG12 PGD PGBD3 ANKRA2 CIPC CDC26
RNFT2 RIC3 SRC ASB8 EIF3F NAA60 UBE2G1 EPB41L4A DAB1 LRRC37B TK2 TRIM3 PCNP FBXW9 ZNF10 CENPU VMP1 ESS2 NHEJ1 NAF1 OSBPL10 CENPP PIGQ GALNT7 ACTR10
ZSCAN30 DCP1A TRMT61B ACVR2A RND3 PPHLN1 CREB3 THAP4 TMEM200B MRPL52 DPP9 TRIP11 CNIH2 SET GOSR1 SKA1 HNRNPH1 AK4 H3C1 CDK5RAP3 AKIRIN2 MITF DUS2 SGCE GGPS1
CLCF1 SNX15 CLUH RNASE4 NEDD4L TMEM131L LRRC49 FNDC3A ZMIZ1 NR2F1 SMG9 PPP5D1P OLFM1 SDF2 NELFB FBXW7 SRRM3 CYB5D1 DYNC2I1 TMEM87A DAP ARHGEF11 RNF185 SCN8A LSS
ETFDH HINT1 PRMT9 C6orf47 GRIK3 LTF MIPEP PRR13 CCDC191 DRC8 RBM39 RPL38 ZMYM3 SLC11A2 RBM47 MAP4K1 ZFP69 CDC23 APOLD1 PPP1R12C LRPAP1 MMP24OS AP3S1 ZNF667 SUN1
N4BP2L2 RMND5B TSLIG3A CLNS1A CCDC9B NEDD9 LIPT2 SSU72 PPIB TP53I13 PHB2 EIF3L FAF1 ZNFX1 MRPS31 IFT70A ZNF106 VIM TSEN15 CCDC159 RNF111 MIS12 UQCRH MRM1 TET2
TOX TPGS2 MBD3 UBN2 KPNA1 PEX3 PCBP1 SIRT6 YIPF1 USP42 ZNF354B LIN28A MRPS33 SLC2A7 HTRA2 DIO1 EXOSC1 SLC48A1 EMC3 ZNF839 PACRG AP4E1 TBC1D5 RBM34 GLS2
AP5S1 TEX261 BTG3 SLC36A4 SLC25A11 PRELID3B PAPSS1 ZUP1 HNRNPF ARHGEF38 GULP1 PTGER4 STAT6 LRRC46 PPP3CB ZNF302 SYNRG CWC25 IQCE CCDC57 MARK3 PANX1 EXD2 TRIM39 ITGB1
ZKSCAN3 ZBTB14 NEBL ARPC1A PPCS GSAP SDK1 XRCC2 SYNE4 MISFA OSCP1 SMIM13 MZT2B NMNAT1 SF3A3 GLRX2 ZBTB16 SLC25A53 KCNS3 TRIAP1 NUP210L SYPL1 HYAL2 TMEM101 HABP2
GASK1A ZMPSTE24 MTHFS EDC3 C2orf68 NFU1 PDSS1 GPR160 STX19 LRTOMT LAT2 HDGFL3 PGM3 ANKRD18B DIS3L2 BIVM CDK9 RSRP1 EAPP ABI1 OSBPL1A CLDN8 URGCP POT1 GVQW3
COPA RRAGA SH3YL1 MOSPD2 AK6 KLHL35 DNAJC17 RTF2 ALKBH4 TMEM201 REXO2 ALCAM CXCR6 RPL7A NFKBIZ ZW10 TMEM186 MON2 METTL1 FAM149B1 ABHD13 CTNNBL1 ERP29 LRP2BP GID4
NECTIN1 PIGO VAMP3 PXYLP1 NGDN MACROH2A1 LYSMD1 TAF6 ZNF621 CACNA2D2 PPRC1 PRDM16 NUP153 MED20 KIF3B ZNF84 UBE2S INSYN2B NCAPD3 PRSS23 DOP1A MCRIP2 FANCM FREM1 RXRB
POLDIP2 IWS1 RAB1B MIEF1 DYNC2H1 MS4A6E PLGRKT PRPF31 DNAJB2 CEP63 SGO2 NT5DC2 CADM1 KDELR2 MAP3K4 TMOD1 NDUFC1 CFAP52 SUPT5H KDM4C HSDL1 APIP UBFD1 SPRYD4 ZNF444
PLPP3 BBOF1 TRIM62 ETFRF1 TASOR ZFYVE19 PAXBP1 EIF1AY ADK CNGA1 DPH7 LUM MRPS18A GET1 KIF15 PTGES2 BLZF1 CAST PTGR2 BICRA ZNF573 RAE1 RPGRIP1L MAP3K6 PSMD3
SBDS BBS2 GPANK1 ADD2 TPX2 INIP DONSON TRMT44 ZNF394 USPL1 KAT6A CGGBP1 TIMM50 PREPL C8orf82 NOL9 UBQLN2 ZNF589 CDC123 DYNLT2 PTPN23 RBM28 KRT80 NEO1 EEF1D
RHOQ ZCCHC7 PDIA5 ZMYND19 MTTP PAGR1 FASTKD5 PTPRM KAT2B AURKAIP1 FANCC MARCHF4 SMU1 AREL1 MTPAP PEX10 MTMR3 GSTZ1 RPL27 ASIC2 SLC39A9 ZC3H3 ARF3 RTRAF COMMD7
FRMPD2 TNFRSF1B SPRING EIF1AD EID2B OVOL2 CHFR EXPH5 SRSF4 TMEM237 POLR2M ZBTB17 NEK3 ELP6 IL18R1 RAB5B SERAC1 NUP214 TAB1 HES1 ZSCAN25 IFRD1 E2F7 RPL23A ZNF521
KIFC1 SF3A2 PSMB7 RSL24D1 CNTD1 LSM8 CDHR2 RRP1B PELI2 EI24 ZFP1 EFHD1 GNMT BOD1L1 RUSF1 SEMA4B NBN ELP4 PSENEN POLH FXR1 RAD51B MTAP RTL8B FAM114A1
RUSC2 COX7A2L ZNF135 THEMIS ZNF599 TMEM185A MAN2C1 ZNHIT2 DIS3L CENPW UBE2V1 ZNF225 SLC1A4 ZNF219 DLG2 GPBP1L1 DLGAP1 ESRP1 CHD9 ZNF793

Transcription factor: PIAS1 (protein inhibitor of activated STAT 1)
